# Ganglion cell, Retina, Retinoblastoma

Organism: Homo sapiens
Source: CellMarker 2.0
Tissue: Retina
Condition: Retinoblastoma

Marker genes (8):
- POU4F2 (POU class 4 homeobox 2): experiment (PMID 34552068)
- EBF1 (EBF transcription factor 1): experiment (PMID 34552068)
- CNTN2 (contactin 2): experiment (PMID 34552068)
- NRN1 (neuritin 1): experiment (PMID 34552068)
- EBF3 (EBF transcription factor 3): experiment (PMID 34552068)
- ALCAM (activated leukocyte cell adhesion molecule): experiment (PMID 34552068)
- GAP43 (growth associated protein 43): experiment (PMID 34552068)
- NEFM (neurofilament medium chain): experiment (PMID 34552068)

Cell Ontology: CL:0000740
Papers: A high-risk retinoblastoma subtype with stemness features, dedifferentiated cone states and neuronal/ganglion cell gene expression. Nature communications 2021 (PMID 34552068)
